Set: PMC10245467-mmc3.pdf-228-ZNF195 ZNF195
Species: Homo sapiens
Database: Enrichr library Rummagene transcription factors
Study: PMC10245467
Set type: gene sets mined from supplementary tables of open-access papers
Resource: https://rummagene.com/

Genes (50):
AGPAT1, ALPG, ALPI, ALPP, ANGPT2, ARHGAP29, ARID4B, BMP7, CACNB4, CCDC38, CDK20, CLCN4, CLCN7, CNRIP1, COTL1, CYB561, DCUN1D2, EIF2B2, FUT7, GPAT4, KCNAB3, LCA5L, LRP12, LSM7, MBP,
MMP7, NCLN, OR10G4, OR10G8, OR10G9, PABIR1, PCOLCE, PLRG1, PPP1R9A, PRIMPOL, RABEPK, RIPK3, S100Z, STXBP5, TBXA2R, TICAM2, TMEM168, TMEM62, TREX1, TRIM28, TTC33, TTLL3, UBE2D3, VAMP8, XPO4
